skin (part 2 of 3)
Sus scrofa, TISSUES (Jensen lab), experiments channel; confidence from 1 to 5

The integument of an animal (as a fur-bearing mammal or a bird) separated from the body usually with its hair or feathers.

Identifier: BTO:0001253
Parent terms: is a integument
Aspect: BrendaTissueOBO

Genes annotated directly: confidence 0, Array, continued:
SFXN5, SGCG, SGF29, SGK3, SGMS2, SGO2, SGSM1, SGSM2, SGSM3, SGTB, SH2B1, SH2D3C, SH2D6, SH2D7, SH3BP5, SH3GL2, SH3GL3, SH3TC2, SHARPIN, SHB, SHE, SHISA2, SHISAL1, SHOX2, SHPK,
SHPRH, SHROOM2, SHROOM3, SIDT1, SIGLEC15, SIGLEC5, SIM1, SIPA1L2, SIRAL2, SIRT5, SIRT7, SIX1, SIX2, SKA3, SKAP2, SKIL, SKOR2, SLA-DMB, SLC10A2, SLC12A7, SLC13A4, SLC15A2, SLC16A12, SLC16A13, SLC16A6,
SLC16A7, SLC16A9, SLC17A5, SLC18B1, SLC19A1, SLC1A1, SLC1A7, SLC20A2, SLC22A15, SLC22A3, SLC24A1, SLC24A2, SLC24A3, SLC25A13, SLC25A20, SLC25A21, SLC25A25, SLC25A26, SLC25A32, SLC25A33, SLC25A34, SLC25A37, SLC25A4, SLC25A40, SLC25A47,
SLC26A1, SLC26A2, SLC26A6, SLC26A7, SLC27A3, SLC27A4, SLC28A1, SLC28A3, SLC29A4, SLC2A11, SLC2A5, SLC2A7, SLC30A3, SLC30A4, SLC30A8, SLC33A1, SLC35A2, SLC35A3, SLC35B2, SLC35B3, SLC35D1, SLC35E2, SLC35F1, SLC35F2, SLC35F3,
SLC35F5, SLC35F6, SLC35H1, SLC37A1, SLC38A10, SLC38A6, SLC39A2, SLC3A1, SLC44A4, SLC45A1, SLC45A2, SLC46A2, SLC4A11, SLC4A1AP, SLC4A3, SLC4A7, SLC52A2, SLC52A3, SLC5A2, SLC5A6, SLC60A2, SLC66A1, SLC66A2, SLC67A2, SLC68A1,
SLC6A14, SLC6A6, SLC75A1, SLC7A1, SLC7A2, SLC7A4, SLC9A2, SLC9A7, SLC9B2, SLCO1A2, SLCO2B1, SLCO5A1, SLFNL1, SLITRK5, SLITRK6, SLU7, SLX4, SMAD7, SMAD9, SMARCA1, SMARCE1, SMC1A, SMC2, SMG5, SMG6,
SMIM19, SMN1, SMO, SMOX, SMPD1, SMPD2, SMTNL2, SMUG1, SMURF1, SMYD1, SMYD5, SNAP91, SNAPC1, SNRNP35, SNRNP48, SNRPA1, SNRPC, SNRPD3, SNRPE, SNUPN, SNX11, SNX2, SNX20, SNX21, SNX25,
SNX31, SOCS5, SOCS6, SOCS7, SOD2, SOHLH1, SORBS3, SORCS1, SORCS2, SORCS3, SORD, SOST, SOWAHB, SOX11, SOX13, SP110, SP4, SP6, SP7, SP9, SPACA4, SPAG8, SPATA13, SPATA17, SPATA18,
SPATA20, SPATA25, SPATA2L, SPATA3, SPATA6, SPC25, SPCS1, SPCS3, SPG21, SPICE1, SPINK4, SPINT1, SPMI, SPNS1, SPNS3, SPOCK1, SPOCK2, SPOP, SPRED3, SPRTN, SPRY2, SPRY3, SPRY4, SPRYD4, SPSB3,
SPSB4, SPTB, SPTSSB, SRM, SRP54, SRPK2, SRRD, SRRM4, SRSF12, SRXN1, SS18L2, ssc-miR-19b, ssc-miR-28-5p, ssc-miR-545-3p, ssc-miR-708-5p, ssc-miR-92a, SSRP1, SSTR1, SSU72, SSX2IP, ST14, ST3GAL5, ST6GALNAC4, ST6GALNAC5, ST6GALNAC6,
ST8SIA2, STAB1, STAC2, STAG3, STAMBP, STARD10, STARD13, STARD5, STARD7, STBD1, STC1, STC2, STIM2, STIP1, STK10, STK16, STK25, STK26, STK32A, STK32C, STK33, STK36, STK40, STOML2, STRA8,
STRADA, STRBP, STRIP2, STX11, STX12, STX18, STX1A, STX3, STX4, STXBP1, SUGCT, SUGP2, SUGT1, SULF1, SULT2B1, SULT4A1, SUMF1, SUMF2, SUMO3, SUPT6H, SUSD3, SUSD4, SUV39H1, SVOP, SYCE2,
SYCP2, SYDE2, SYMPK, SYN1, SYN2, SYNC, SYNDIG1L, SYNGR3, SYNJ1, SYNJ2, SYNM, SYPL2, SYT1, SYT11, SYT13, SYT9, SYTL5, TAB1, TACC2, TACC3, TACO1, TAF10, TAF11, TAF12, TAF1B,
TAF3, TAF6L, TAFA3, TAMALIN, TAMM41, TAPBPL, TAPT1, TARBP2, TAS2R9, TASOR2, TATDN3, TAX1BP3, TBATA, TBC1D1, TBC1D12, TBC1D14, TBC1D15, TBC1D16, TBC1D17, TBC1D19, TBC1D20, TBC1D2B, TBC1D30, TBC1D31, TBCB,
TBCCD1, TBCE, TBCK, TBPL1, TBX18, TBX19, TBX3, TBX4, TBXAS1, TCAP, TCEAL1, TCEAL4, TCEAL8, TCERG1, TCF15, TCF21, TCF23, TCFL5, TCHHL1, TCHP, TCP11L2, TCTN2, TCTN3, TDP2, TDRD1,
TDRKH, TEC, TEFM, TELO2, TENM2, TENM3, TENT4A, TERF1, TERF2IP, TES, TESK2, TEX10, TEX2, TFAM, TFAP2C, TFEB, TFF2, TFR2, TGDS, TGFA, TGFB1, TGS1, THAP12, THAP3, THAP4,
THAP5, THAP7, THBD, THEMIS2, THG1L, THNSL2, THOC6, THSD1, THTPA, THUMPD2, THUMPD3, TIMM10B, TIMM21, TIMM22, TIMM29, TIMM8B, TINF2, TIPIN, TIPRL, TJAP1, TKTL2, TLCD1, TLCD3B, TLE1, TLE2,
TLE3, TLK2, TLL1, TLL2, TLN2, TLR5, TLR9, TM4SF18, TM6SF1, TMC3, TMCC1, TMCC2, TMED5, TMEM107, TMEM108, TMEM109, TMEM114, TMEM116, TMEM126B, TMEM128, TMEM129, TMEM132B, TMEM139, TMEM140, TMEM145,
TMEM158, TMEM160, TMEM168, TMEM170A, TMEM170B, TMEM178A, TMEM181, TMEM183A, TMEM184A, TMEM198, TMEM201, TMEM204, TMEM213, TMEM222, TMEM230, TMEM234, TMEM237, TMEM239, TMEM242, TMEM243, TMEM25, TMEM255B, TMEM26, TMEM266, TMEM268,
TMEM270, TMEM42, TMEM51, TMEM52, TMEM62, TMEM67, TMEM74, TMEM86B, TMEM98, TMLHE, TMTC1, TMTC4, TMUB2, TNFAIP8, TNFRSF17, TNFRSF19, TNFRSF1A, TNFRSF4, TNFSF12, TNFSF15, TNIP1, TNK2, TNN, TNNI1, TNPO1,
TNS2, TOMM40, TOPORS, TOR1AIP2, TOR2A, TOR4A, TOX3, TP53BP2, TP53I13, TP73, TPBG, TPM4, TPST2, TPT1, TRABD, TRAF2, TRAF3, TRAF4, TRAF5, TRAF7, TRAFD1, TRAIP, TRAP1, TRAPPC11, TRAPPC12,
TRAPPC13, TRAPPC14, TRAPPC2B, TRDN, TREM1, TREX1, TRIAP1, TRIB1, TRIB3, TRIM13, TRIM15, TRIM21, TRIM25, TRIM26, TRIM3, TRIM35, TRIM39, TRIM4, TRIM41, TRIM65, TRIM68, TRIM9, TRIO, TRMT13, TRMT2B,
TRNAU1AP, TRPC3, TRPC4, TRPM6, TRPM8, TRPV3, TRPV5, TRUB2, TSC2, TSPAN11, TSPAN12, TSPAN9, TSPO2, TSR2, TSR3, TSTD2, TTBK2, TTC23, TTC24, TTC36, TTC38, TTC4, TTC7A, TTC9B, TTF2,
TTI1, TTI2, TTR, TTYH2, TUBA8, TUBB1, TUBB2B, TUBGCP2, TUBGCP3, TUBGCP4, TUBGCP5, TUFM, TUSC1, TXLNB, TXLNG, TXNRD2, TXNRD3, UACA, UBA6, UBD, UBE2B, UBE2C, UBE2D4, UBE2G2, UBE2J2,
UBE2O, UBE2QL1, UBE2W, UBE3A, UBN1, UBOX5, UBR3, UBXN2A, UCK1, UCP3, UFM1, UFSP2, UGGT2, UHRF1, UIMC1, ULK2, UNC119, UNC13B, UNC13D, UNC80, UNKL, UOX, UPB1, UPF2, UPK2,
UPP1, UPRT, UPTI, UQCRFS1, URB2, URM1, UROD, USB1, USF2, USP10, USP13, USP21, USP28, USP36, USP47, USP5, UTF1, UTP14A, UTP18, UTP20, UTP25, UTP3, UTP6, UXT, VAMP1,
VANGL2, VASH2, VAT1L, VCF1, VCPIP1, VDAC1, VEGFC, VENTX, VGF, VGLL4, VILL, VIPAS39, VIPR2, VMA12, VPS11, VPS16, VPS18, VPS26C, VPS33A, VPS37B, VPS37D, VPS52, VPS54, VPS8, VRK3,
VSIG10L, VSTM2A, VSX2, VTI1B, VWA1, VWA2, VWC2L, VWF, WAP, WASHC1, WBP2, WDCP, WDR11, WDR12, WDR24, WDR3, WDR35, WDR38, WDR45, WDR46, WDR48, WDR6, WDR62, WDR75, WDR76,
WDR87, WDR91, WEE2, WFDC1, WFDC3, WFIKKN2, WHAMM, WIPI1, WNT1, WNT16, WNT2B, WNT5B, WNT7A, WNT9B, WRAP53, WRAP73, WRNIP1, XIRP2, XKR4, XKRX, XPO4, XPR1, XRCC1, XRCC3, XRCC6,
XRRA1, YBX2, YDJC, YKT6, ZBTB1, ZBTB18, ZBTB2, ZBTB26, ZBTB3, ZBTB33, ZBTB35, ZBTB37, ZBTB48, ZBTB8A, ZC3H12C, ZC3H12D, ZC3H3, ZC3H4, ZC3H6, ZC3HC1, ZCCHC4, ZCCHC8, ZDHHC14, ZDHHC15, ZDHHC18,
ZDHHC23, ZDHHC7, ZEB1, ZER1, ZFAND2A, ZFAT, ZFHX4, ZFP1, ZFP30, ZFP92, ZFPM2, ZFYVE27, ZIC1, ZIC3, ZKSCAN4, ZKSCAN8, ZMAT3, ZMPSTE24, ZNF134, ZNF142, ZNF143, ZNF174, ZNF18, ZNF182, ZNF184,
ZNF185, ZNF2, ZNF202, ZNF205, ZNF23, ZNF239, ZNF24, ZNF250, ZNF26, ZNF268, ZNF274, ZNF276, ZNF277, ZNF280B, ZNF281, ZNF287, ZNF335, ZNF34, ZNF346, ZNF354B, ZNF385B, ZNF385D, ZNF395, ZNF428, ZNF438,
ZNF449, ZNF45, ZNF451, ZNF462, ZNF467, ZNF48, ZNF512, ZNF521, ZNF536, ZNF541, ZNF582, ZNF613, ZNF622, ZNF629, ZNF646, ZNF648, ZNF655, ZNF668, ZNF671, ZNF674, ZNF687, ZNF689, ZNF697, ZNF7, ZNF711,
ZNF740, ZNF76, ZNF770, ZNF777, ZNF787, ZNF79, ZNF792, ZNF830, ZNF839, ZNG1, ZNHIT6, ZPLD1, ZPR1, ZSWIM6, ZSWIM8, ZW10, ZWILCH, ZZZ3

Genes annotated directly: confidence 1, Array (4214):
A0A286ZS34_PIG, A0A287ATV8_PIG, A0A287AW63_PIG, A0A287AX26_PIG, A0A287B5Q2_PIG, A0A287B6B5_PIG, A0A287B6P1_PIG, A0A5G2QCF0_PIG, A0A5G2QED1_PIG, A0A5G2QK97_PIG, A0A5G2QKY7_PIG, A0A5G2QQM5_PIG, A0A5G2R0J5_PIG, A0A5G2R0P8_PIG, A0A5G2RBJ3_PIG, A0A5G2RHI4_PIG, A2M, AAK1, AAMP, AAR2, AARS1, AASDH, ABCA1, ABCA12, ABCA6,
ABCA7, ABCA9, ABCB10, ABCB8, ABCB9, ABCC1, ABCC5, ABCC9, ABCE1, ABCF1, ABCF3, ABCG2A, ABCG5, ABHD12, ABHD12B, ABHD13, ABHD17C, ABHD4, ABHD6, ABI1, ABR, ABRAXAS2, ABTB3, ACAA2, ACACA,
ACADL, ACADSB, ACADVL, ACAT2, ACBD3, ACER2, ACER3, ACIN1, ACKR3, ACKR4, ACO1, ACO2, ACOX2, ACP1, ACP2, ACP3, ACP5, ACP6, ACSL3, ACSL4, ACSS1, ACSS3, ACTC1, ACTN1, ACTR1B,
ACTR3, ACTR3B, ACTR8, ACVR1, ACVR1B, ACVR2A, ACVR2B, ACY1, ADAM12, ADAM15, ADAM19, ADAM9, ADAMTS10, ADAMTS12, ADAMTS13, ADAMTS2, ADAMTS5, ADAMTS6, ADAMTS9, ADAMTSL1, ADAMTSL3, ADAR, ADCK5, ADCY1, ADCY2,
ADCY9, ADCYAP1R1, ADD1, ADGB, ADGRD1, ADGRE5, ADGRG1, ADGRG6, ADGRL1, ADGRL2, ADGRL3, ADH5, ADHFE1, ADO, ADORA1, ADORA2A, ADSL, AEBP2, AFDN, AFF2, AFF4, AFG2A, AFTPH, AGA, AGAP1,
AGER, AGK, AGL, AGO1, AGO2, AGO4, AGPAT1, AGPAT2, AGPAT4, AGPAT5, AGPS, AGTPBP1, AGTR1, AHCTF1, AHCY, AHCYL1, AHCYL2, AHI1, AHNAK2, AHR, AIF1, AIFM2, AIG1, AK4, AKAP11,
AKAP9, AKIRIN1, AKT2, AKTIP, ALCAM, ALDH18A1, ALDH1L2, ALDH3A2, ALDH4A1, ALDH6A1, ALDH9A1, ALDOC, ALG3, ALG8, ALKBH5, ALKBH6, ALMS1, ALOX5, ALOX5AP, ALOXE3, ALPK1, ALS2, AMD1, AMDHD2, AMFR,
AMMECR1, AMOT, AMZ2, ANAPC1, ANAPC13, ANAPC15, ANAPC16, ANAPC2, ANAPC4, ANGEL1, ANGPTL1, ANK2, ANKFY1, ANKH, ANKIB1, ANKLE2, ANKRD10, ANKRD12, ANKRD13A, ANKRD13C, ANKRD16, ANKRD27, ANKRD28, ANKRD34C, ANKRD40,
ANKRD44, ANKRD50, ANKRD52, ANKRD6, ANLN, ANO10, ANO6, ANO9, ANOS1-2, ANP32A, ANTKMT, ANTXR2, ANXA1, ANXA6, ANXA7, ANXA9, AOC1, AOPEP, AP1B1, AP1G1, AP1S1, AP2A1, AP2B1, AP2M1, AP3S2,
AP4E1, AP5Z1, APAF1, APBB2, APCDD1L, APEH, APH1A, APMAP, APOA1, APOA4, APOD, APOE, APPBP2, APPL2, AQP5, AR, ARAF, ARAP2, AREL1, ARF5, ARFGEF1, ARFGEF2, ARFGEF3, ARFIP1, ARG2,
ARGLU1, ARHGAP12, ARHGAP21, ARHGAP29, ARHGAP31, ARHGAP32, ARHGAP42, ARHGAP6, ARHGEF10L, ARHGEF16, ARHGEF17, ARHGEF2, ARHGEF25, ARHGEF26, ARHGEF3, ARHGEF5, ARHGEF6, ARID1A, ARID1B, ARID4B, ARIH2, ARL1, ARL15, ARL2, ARL6IP1,
ARL6IP5, ARL8B, ARMC1, ARMCX2, ARMCX3, ARMH3, ARPC1B, ARPC3, ARPC4, ARPC5, ARPC5L, ARRB1, ARRB2, ARSA, ARSJ, ARSL, ASAH1, ASAP1, ASAP2, ASAP3, ASB1, ASB3, ASB6, ASB7, ASCC1,
ASCC3, ASH1L, ASH2L, ASIC1, ASNS, ASPDH, ASPH, ASPN, ASPNAT, ASXL2, ATAD1, ATAD2B, ATE1, ATF2, ATF7, ATG13, ATG2B, ATG3, ATG5, ATG7, ATG9A, ATG9B, ATIC, ATL2, ATOSA,
ATP10D, ATP11C, ATP13A3, ATP13A4, ATP1A4, ATP1B1, ATP1B3, ATP23, ATP2A3, ATP2B3, ATP2B4, ATP2C1, ATP2C2, ATP4B, ATP5F1A, ATP5F1E, ATP5MC3, ATP5MF, ATP5PB, ATP5PO, ATP6AP2, ATP6V0A2, ATP6V0D1, ATP6V1B2, ATP6V1E1,
ATP6V1H, ATP7A, ATP8A1, ATP8B1, ATP8B2, ATP9A, ATP9B, ATRAID, ATRN, ATRNL1, ATRX, ATXN1L, ATXN3, ATXN7, ATXN7L1, AUH, AUP1, AURKA, AUTS2, AVEN, AVPI1, AZI2, B3GALNT2, B4GALNT1, B4GALNT2,
B4GALT5, B4GAT1, BABAM1, BABAM2, BACE1, BACE2, BACH1, BACH2, BAG2, BAG3, BAG5, BAIAP2, BAIAP2L1, BAIAP2L2, BASP1, BAZ1A, BAZ1B, BAZ2A, BBC3, BBLN, BCAP31, BCAT1, BCAT2, BCKDK, BCL11A,
BCL11B, BCL2L1, BCL2L11, BCL2L13, BCL6, BCL9, BCL9L, BCLAF3, BCR, BDP1, BECN1, BFAR, BHLHE41, BICC1, BICD2, BICRAL, BID, BIN1, BLMH, BLNK, BLOC1S1, BLOC1S2, BLTP3A, BLZF1, BMP1,
BMP2K, BMP4, BMP7, BMS1, BNC2, BNIP2, BNIPL, BOC, BOD1, BOD1L1, BPNT1, BPNT2, BRCA1, BRD10, BRD3, BRD4, BRI3BP, BRICD5, BRIX1, BRK1, BROX, BRPF1, BSDC1, BTAF1, BTBD1,
BTBD19, BTBD7, BTBD9, BTC, BTD, BTG1, BTG3, BTRC, BUB3, BUD13, BYSL, BZW2, C11orf52, C12orf4, C14H12orf43, C15orf48, C16orf58, C16orf72, C18orf25, C1GALT1, C1orf131, C1orf198, C1orf53, C1QA, C1QC,
C1QL4, C1QTNF2, C2, C20orf194, C2CD2, C2CD5, C2orf76, C4A, C5orf24, C5orf51, C6orf89, C7orf25, C8orf37, C8orf82, CA12, CA13, CA5B, CAB39, CAB39L, CABCOCO1, CABIN1, CABLES1, CACHD1, CACNA2D1, CACNG4,
CACNG8, CADM1, CADM3, CALCOCO1, CALCOCO2, CALCRL, CALML5, CALU, CAMK1D, CAMK2D, CAMK2G, CAMK2N1, CAMKK1, CAMKK2, CAMSAP1, CAMSAP2, CAND1, CAPG, CAPN15, CAPN5, CAPN7, CAPSL, CAPZA1, CAPZA2, CARD10,
CARF, CARMIL1, CASC3, CASP3, CASP8AP2, CASTOR1, CASZ1, CAVIN2, CAVIN3, CBFA2T2, CBL, CBX3, CBX5, CCAR2, CCDC120, CCDC127, CCDC14, CCDC149, CCDC39, CCDC43, CCDC47, CCDC50, CCDC69, CCDC71L, CCDC90B,
CCDC93, CCDC97, CCHCR1, CCL19, CCL24, CCL5, CCN1, CCN2, CCNB1, CCNC, CCNDBP1, CCNG1, CCNG2, CCNH, CCNK, CCNL2, CCNT1, CCNY, CCPG1, CCRL2, CCSAP, CCT2, CCT3, CCT4, CCT5,
CCT6A, CCT7, CCT8, CD1D, CD2, CD209, CD276, CD2AP, CD302, CD34, CD3D, CD3G, CD4, CD44, CD53, CD55, CD58, CD59, CD63, CD68, CD79A, CD83, CD84, CD86, CD99L2,
CDAN1, CDC25B, CDC26, CDC27, CDC42BPA, CDC42BPB, CDC42EP3, CDC42EP4, CDC42SE1, CDC5L, CDC7, CDCA7L, CDCP1, CDH11, CDH22, CDK10, CDK12, CDK13, CDK16, CDK18, CDK19, CDK20, CDK2AP1, CDK4, CDK5RAP2,
CDK5RAP3, CDK6, CDK7, CDK8, CDK9, CDKL5, CDKN1A, CDKN1B, CDKN2A, CDKN2B, CDON, CDS1, CDS2, CDYL, CEACAM16, CEBPA, CEBPD, CEBPG, CEBPZ, CELF2, CELSR1, CENATAC, CENPI, CENPM, CENPW,
CEP164, CEP192, CEP295, CEP350, CEP85, CEP95, CERS2, CERS3, CERS5, CERS6, CES1, CES3, CETN2, CFAP65, CFAP97, CFH, CH25H, CHCHD2, CHCHD3, CHD2, CHD4, CHD6, CHD8, CHGA, CHI3L1,
CHI3L2, CHIC2, CHL1, CHMP2A, CHMP2B, CHMP3, CHMP4A, CHMP4B, CHMP4C, CHMP5, CHN2, CHORDC1, CHPT1, CHST10, CHST11, CHST2, CHST3, CHSY1, CHUK, CHURC1, CIB1, CIC, CIDEB, CILK1, CILP,
CITED1, CITED2, CIZ1, CKB, CKMT1A, CLASP2, CLC, CLCA2, CLCN3, CLCN5, CLDN17, CLDN23, CLDN3, CLDN5, CLEC14A, CLEC16A, CLEC3B, CLIC4, CLIP4, CLK2, CLMN, CLMP, CLN6, CLN8, CLNS1A,
CLOCK, CLPB, CLPTM1, CLPTM1L, CLPX, CLSTN1, CLTC, CLU, CLUH, CMBL, CMIP, CMKLR2, CMPK1, CNDP1, CNDP2, CNIH1, CNNM3, CNNM4, CNOT11, CNOT2, CNOT3, CNOT4, CNOT6L, CNOT7, CNOT8,
CNOT9, CNPPD1, CNPY3, CNRIP1, CNTF, CNTLN, COA4, COBLL1, COG1, COG2, COG4, COG6, COG7, COG8, COL11A2, COL12A1, COL17A1, COL18A1, COL21A1, COL22A1, COL2A1, COL7A1, COMMD1, COMMD4, COMMD6,
COMT, COMTD1, COPB2, COPG2, COPS2, COPS3, COPS4, COPS5, COPS7A, COPZ1, COQ2, COQ4, COQ5, COQ6, COQ9, CORO1C, CORO2B, CORO6, COX4I1, COX5A, COX5B, COX6B1, COX7A1, COX7A2, COX7C,
COXFA4L2, CPD, CPE, CPEB3, CPEB4, CPED1, CPLANE1, CPLX1, CPNE1, CPPED1, CPSF3, CPSF6, CPT1B, CPXM1, CRABP2, CRACD, CRAMP1, CRAT, CRB2, CRBN, CREB1, CREB3L2, CREBBP, CREBRF, CREBZF,
CREM, CRHR1, CRIM1, CRISPLD2, CRKL, CRYAB, CRYBB3, CRYBG1, CRYGN, CRYL1, CRYZL1, CSDC2, CSF1, CSF2RB, CSF3R, CSGALNACT2, CSMD1, CSNK1G1, CSPG4, CSRNP1, CSRP2, CSTF1, CSTF2T, CSTF3, CTDNEP1,
CTDSP2, CTIF, CTNNBIP1, CTNS, CTPS2, CTRC, CTSA, CTSC, CTSV, CTSZ, CTTNBP2NL, CUEDC2, CUL1, CUL7, CUTA, CUX2, CWC25, CWF19L1, CWF19L2, CWH43, CXADR, CXCL16, CXXC1, CYB561, CYB5A,
CYB5R1, CYBB, CYC1, CYFIP2, CYGB, CYLD, CYP2A19, CYP3A22, CYP4B1, CYP51A1, CYSRT1, CYTH1, CYTH2, CYTH4, CZIB, DAAM1, DAAM2, DAB1, DAB2IP, DACT2, DAG1, DAGLA, DAPL1, DAZAP1, DBP,
DBT, DCAF1, DCAF17, DCAF6, DCAF8, DCAKD, DCHS1, DCP1A, DCP1B, DCT, DCTD, DCTN1, DCTN2, DCTN5, DCTPP1, DCUN1D3, DDAH1, DDHD1, DDHD2, DDIT3, DDX1, DDX10, DDX18, DDX21, DDX28,
DDX3X, DDX50, DDX54, DECR1, DEDD, DEF8, DEK, DELE1, DENND10, DENND1A, DENND1B, DENND2C, DENND2D, DENND4A, DENND4C, DENND5A, DENND6A, DEPDC5, DERL1, DERL3, DES, DESI1, DESI2, DGCR2, DGCR8,
DGKA, DGKD, DGKH, DGKQ, DGUOK, DHCR7, DHRS3, DHRS7, DHX15, DHX16, DHX32, DHX35, DHX37, DHX57, DIABLO, DIAPH2, DIAPH3, DICER1, DIMT1, DIO2, DIP2B, DIP2C, DIPK1A, DKC1, DKK2,
DLAT, DLC1, DLGAP4, DLK2, DLL1, DLX3, DMPK, DMTF1, DNAJA1, DNAJA4, DNAJB11, DNAJB2, DNAJB9, DNAJC1, DNAJC10, DNAJC13, DNAJC14, DNAJC21, DNAJC3, DNAJC7, DNAJC8, DNASE1L1, DNASE1L3, DNHD1, DNM1,
DNM3, DNMBP, DNMT3B, DNTTIP2, DOC2A, DOCK1, DOCK5, DOCK7, DOCK8, DOCK9, DONSON, DOP1A, DPAGT1, DPCD, DPEP1, DPM1, DPP4, DPP6, DPP7, DPP8, DPP9, DPY19L3, DPYD, DR1, DRAM2,
DRG1, DROSHA, DSG2, DSG3, DSPP, DST, DTD1, DTNA, DTNB, DTNBP1, DUOX1, DUOXA1, DUSP11, DUSP12, DUSP16, DUSP18, DVL1, DXO, DYNC1I2, DYNC1LI1, DYNC1LI2, DYNC2H1, DYNLT1, DYNLT3, DYRK1A,
DYRK1B, E2F4, EAPP, EBAG9, EBF3, ECE1, ECH1, ECHDC1, ECHDC2, ECHS1, ECI2, ECPAS, EDC3, EDC4, EDEM3, EDF1, EDNRA, EDNRB, EDRF1, EEF1AKMT3, EEF1D, EEF2, EEF2K, EEFSEC, EFCAB14,
EFEMP1, EFHD1, EFNA1, EFNA3, EFNB2, EFR3A, EFS, EFTUD2, EGFL8, EGLN3, EGR3, EHBP1, EHD1, EHHADH, EHMT2, EIF1AD, EIF1AY, EIF2B1, EIF2B2, EIF2B5, EIF2D, EIF3A, EIF3D, EIF3E, EIF3I,
EIF3J, EIF4A2, EIF4A3, EIF4E, EIF4E3, EIF4EBP1, EIF4ENIF1, EIF5B, ELAPOR1, ELF1, ELF2, ELF4, ELL, ELL2, ELMO2, ELMOD1, ELOA, ELOB, ELOVL1, ELP2, ELP3, EMC1, EMC3, EMC4, EMCN,
EMG1, EML4, EMSY, EMX2, EN2, ENAH, ENDOD1, ENG, ENOPH1, ENOSF1, ENPP2, ENPP4, ENSA, ENTPD1, ENTPD4, ENTPD5, ENTPD6, ENTPD7, ENTREP1, EP300, EP400, EPAS1, EPB41, EPB41L1, EPB41L2,
EPC1, EPC2, EPG5, EPHA5, EPHB2, EPHB3, EPHX1, EPHX2, EPHX3, EPN3, EPS8, EPS8L1, ERAL1, ERBB2, ERBB3, ERC1, ERFE, ERG, ERGIC2, ERGIC3, ERH, ERI2, ERI3, ERLEC1, ERLIN2,
ERMAP, ERO1A, ERP29, ESCO1, ESS2, ESYT1, ESYT2, ETFA, ETFB, ETFDH, ETS1, ETS2, ETV3, EVI2B, EXOC5, EXOC6B, EXOC7, EXOSC10, EXOSC4, EXOSC6, EXOSC8, EXOSC9, EXT1, EXTL3, EYA1,
EYA3, EZR, F10, F1RHI4_PIG, F1RIK6_PIG, F1RJS7_PIG, F1RN91_PIG, F1RNZ2_PIG, F1RW79_PIG, F1RWE6_PIG, F1RXG7_PIG, F1S4M2_PIG, F1S7L1_PIG, F1SCQ0_PIG, F1SDC8_PIG, F1SF13_PIG, F8, F8A1, FAABTP, FADS6, FAH, FAIM2, FAM102A, FAM114A1, FAM117B,
FAM120A, FAM120C, FAM135A, FAM13A, FAM13C, FAM168A, FAM171A1, FAM171B, FAM174B, FAM177B, FAM180A, FAM199X, FAM204A, FAM20B, FAM3C, FAM53B, FAM76A, FAM89A, FAM8A1, FANK1, FAP, FARSB, FASTKD4, FAT2, FAXC,
FBH1, FBLN1, FBLN2, FBLN5, FBP1, FBRSL1, FBXL19, FBXL3, FBXL4, FBXL5, FBXO11, FBXO28, FBXO30, FBXO32, FBXO33, FBXO42, FBXO6, FBXO7, FBXO8, FBXO9, FBXW11, FBXW4, FBXW5, FCER1A, FCER1G,
FCF1, FCHO2, FCN1, FDFT1, FEN1, FEZ2, FGD1, FGD3, FGD4, FGD6, FGFBP1, FGFR1, FGFR1OP2, FGG, FGL2, FGR, FH, FHDC1, FHIP2A, FHL3, FHOD3, FICD, FIP1L1, FIS1, FITM2,
FKBP14, FKBP15, FKBP4, FKBP5, FKBP7, FLRT2, FLRT3, FLT1, FMNL2, FMO1, FMO2, FMO5, FMOD, FMR1, FNBP1, FNDC3A, FOLR2, FOXA1, FOXE3, FOXI2, FOXJ3, FOXN2, FOXN4, FOXO1, FOXO4,
FOXP2, FOXP3, FOXP4, FOXQ1, FPGS, FRAS1, FRMD4A, FRMD4B, FRMPD1, FSCN1, FUCA1, FUCA2, FUNDC2, FUOM, FURIN, FUS, FUT8, FXR1, FXYD5, FXYD6, FXYD7, FYRD1, FYTTD1, FZD10, FZD4,
FZD5, FZD7, GAA, GABARAPL2, GADD45B, GADD45G, GAK, GAL3ST1, GALK2, GALNS, GALNT1, GALNT10, GALNT18, GALNT7, GALR3, GALT, GAMT, GAP43, GARIN5A, GARRE1, GARS1, GART, GAS2L3, GAS6, GAS7,
GASK1A, GBA2, GBF1, GCN1, GDAP2, GDI2, GDPD2, GFAP, GFPT1, GFRA1, GFRA2, GFUS, GGA1, GGCX, GGNBP2, GGTA1, GHITM, GHR, GHRHR, GHSR, GID8, GIGYF1, GINM1, GIT1, GIT2,
GJB1, GJB5, GK, GLB1L, GLCCI1, GLCE, GLIPR2, GLIS2, GLIS3, GLO1, GLRX5, GLS, GLT8D2, GLUD1, GLYCTK, GLYR1, GM2A, GMDS, GMFB, GMPPA, GNA12, GNAI3, GNB2, GNB5, GNG10,
GNG2, GNL2, GNL3L, GNPTAB, GNPTG, GOLGA1, GOLGA3, GOLGA4, GOLIM4, GOLM2, GOLPH3L, GORAB, GORASP1, GORASP2, GOSR2, GP1BB, GPAA1, GPAM, GPANK1, GPATCH2, GPATCH2L, GPBP1, GPBP1L1, GPC1, GPC3,
GPER1, GPHN, GPR107, GPR137B, GPR173, GPR180, GPR87, GPS2, GPT2, GPX2, GPX4, GPX7, GPX8, GRAMD1C, GRAMD4, GRB2, GREB1L, GREM1, GRHL2, GRHL3, GRIA3, GRIFIN, GRIN2C, GRIPAP1, GRK3,
GRK5, GRSF1, GRTP1, GSDMA, GSE1, GSG1L, GSK3A, GSPT1, GSR, GSTA4, GSTK1, GTF2A1, GTF2E2, GTF2I, GTF2IRD1, GTF3C4, GTF3C5, GTPBP1, GTPBP2, GTPBP4, GUCA2B, GUCY1B1, GXYLT2, GYG1, GYPC,
GYS1, H2AC12, H2AC20, H2AC21, H2AW, H2AZ1, HABP4, HACE1, HADHA, HADHB, HAMP, HAND2, HAS1, HAS2, HAUS6, HBB, HBS1L, HCFC1R1, HCFC2, HCN3, HDAC4, HDAC5, HDAC6, HDAC7, HDAC9,
HDDC3, HDGF, HDGFL3, HDHD2, HEATR1, HEATR5A, HEATR5B, HEBP1, HEBP2, HECA, HELLS, HELZ, HERC1, HERC2, HERC4, HES7, HEXA, HEXD, HEXIM1, HGSNAT, HHAT, HIBADH, HIC2, HIF1AN, HIGD2A,
HIP1, HIP1R, HIPK4, HIRA, HIVEP1, HIVEP2, HLCS, HLF, HM13, HMG20A, HMGB1, HMGCS1, HMGN4, HMGXB4, HMOX1, HMOX2, HNF4A, HNRNPA2B1, HNRNPAB, HNRNPC, HNRNPD, HNRNPDL, HNRNPH3, HOMER2, HOOK3,
HOXA2, HOXA4, HOXC13, HP1BP3, HPD, HPGD, HPS1, HPS3, HPSE, HPSE2, HR, HRH4, HS1BP3, HS6ST1, HSD11B1, HSD17B10, HSD17B4, HSD3B1, HSDL2, HSF4, HSPA12A, HSPA13, HSPA14, HSPB6, HSPB8,
HSPE1, HSPG2, HSPH1, HUS1, HVCN1, HYCC1, HYCC2, HYI, I3L7K4_PIG, I3LBH4_PIG, I3LKY7_PIG, I3LQ36_PIG, IAH1, IARS1, IARS2, IBTK, ICMT, IDH3A, IDH3B, IDH3G, IFFO2, IFIT5, IFNA1, IFNGR1, IFT172,
IFT46, IFT52, IGF1R, IGF2R, IGFBP4, IGFBP6, IGSF10, IGSF3, IKBIP, IKBKB, IKZF2, IKZF4, IKZF5, IL13RA1, IL17B, IL17D, IL17F, IL17RA, IL17RC, IL17RD, IL1A, IL1R1, IL20RA, IL22RA1, IL25,
IL33, IL36R, ILDR1, ILK, IMMT, IMP4, INF2, ING2, ING4, INHA, INO80, INPP4A, INPP4B, INPP5B, INPP5K, INPPL1, INSIG1, INTS12, INTS14, INTS3, INTS6, INTS9, INVS, IP6K1, IPO11,
IPO13, IPO9, IQCE, IQSEC1, IRAG1, IRAK1, IRAK3, IRAK4, IREB2, IRF2, IRF3, IRF6, IRS1, ISG12(A), ISG15, ISLR, ITGA1, ITGA10, ITGA2, ITGA3, ITGA5, ITGA6, ITGA9, ITGAV, ITGB1,
ITGB1BP1, ITGB2, ITGB4, ITGB5, ITGBL1, ITIH5, ITPK1, ITPKC, ITPR3, ITPRIP, ITSN1, ITSN2, IVD, IVNS1ABP, JADE2, JAG1, JAG2, JAM2, JAM3, JARID2, JAZF1, JCAD, JMJD7, JMJD8, JPT2,
JTB, K7GKB8_PIG, K7GNK3_PIG, KALRN, KANK1, KANSL1, KANSL3, KAT14, KAT6A, KAT6B, KAT7, KAT8, KATNA1, KATNAL1, KCMF1, KCNC2, KCNC3, KCNE5, KCNIP2, KCNJ15, KCNJ2, KCNJ8, KCNK1, KCNMA1, KCNMB1,
KCNN3, KCNN4, KCP, KCTD1, KCTD10, KCTD12, KCTD2, KCTD20, KCTD3, KCTD5, KCTD9, KDELR1, KDM1A, KDM2A, KDM3A, KDM4A, KDM4C, KDM5A, KDM5B, KDM5C, KDM6A, KDM7A, KDR, KERA, KHDC4,
KIAA0930, KIAA1549, KIAA1671, KIAA2012, KIAA2013, KIDINS220, KIF13B, KIF16B, KIF1B, KIF1C, KIF21A, KIF21B, KIF2A, KIF7, KIFAP3, KIRREL1, KIT, KITLG, KIZ, KLF12, KLF13, KLF6, KLF7, KLF8, KLF9,
KLHDC10, KLHDC3, KLHDC7B, KLHL18, KLHL2, KLHL22, KLHL24, KLHL28, KLHL42, KLHL9, KLK1, KMT2C, KPNA3, KPNB1, KRAS, KRT15, KRT18, KRT25, KRT27, KRT34, KRT35, KRT73, KRT8, KRT82, KRT84,
KRTDAP, KTI12, KTN1, KYAT3, KYNU, LACC1, LAMA3, LAMA4, LAMB1, LAMB2, LAMP1, LAMTOR1, LAMTOR3, LAMTOR4, LANCL1, LANCL2, LAPTM4B, LARP4, LARP4B, LAS1L, LATS1, LCLAT1, LCP1, LDAH, LDB1,
LDB2, LDLRAP1, LEO1, LEPROT, LGALS1, LGALS7, LGALS9, LHB-2, LHFPL4, LHPP, LHX2, LIFR, LIG3, LIMCH1, LIMD1, LIMK2, LIMS1, LIN7C, LIPA, LIPE, LIPG, LIX1L, LMAN1, LMBR1, LMBRD1,
LMBRD2, LMF2, LMNA, LMO3, LMO4-2, LMO7, LNX1, LNX2, LOC100124654, LOC100151922, LOC100152428, LOC100152536, LOC100152710, LOC100152940, LOC100153205, LOC100153340, LOC100153366, LOC100154042, LOC100154128, LOC100154179, LOC100154182, LOC100154323, LOC100154757, LOC100154979, LOC100155572,
LOC100156664, LOC100156766, LOC100157018, LOC100157785, LOC100157955, LOC100512195, LOC100512210, LOC100513346, LOC100513517, LOC100513868, LOC100513889, LOC100515534, LOC100515643, LOC100517649, LOC100518170, LOC100518301, LOC100520042, LOC100520329, LOC100521140, LOC100521562, LOC100521688, LOC100522225, LOC100522401, LOC100522569, LOC100522887,
LOC100523244, LOC100524144, LOC100524431, LOC100524508, LOC100524855, LOC100525318, LOC100525350, LOC100622780, LOC100623255, LOC100623999, LOC100624086, LOC100624131, LOC100624152, LOC100624329, LOC100624648, LOC100625810, LOC100626318, LOC100736566, LOC100737265, LOC102158693, LOC102159861, LOC102161654, LOC102162486, LOC102164547, LOC102165849,
LOC102166678, LOC102167001, LOC106504189, LOC110255326, LOC110257159, LOC110258087, LOC110258131, LOC110258620, LOC110258642, LOC110259080, LOC110259162, LOC110259265, LONP2, LONRF3, LOXL2, LPAR1, LPAR4, LPGAT1, LPIN1, LPIN3, LPP, LRATD2, LRBA, LRCH1, LRCH3,
LRCH4, LRIG1, LRIG2, LRIG3, LRP10, LRP12, LRP6, LRPAP1, LRPPRC, LRR1, LRRC1, LRRC20, LRRC27, LRRC32, LRRC3C, LRRC40, LRRC41, LRRC45, LRRC47, LRRC57, LRRC8A, LRRFIP1, LRRIQ4, LRRK1, LRRN4,
LRTM2, LSG1, LSM1, LSM14A, LSM2, LSMEM2, LTA, LTA4H, LTBP1, LTBP2, LTBR, LTN1, LUC7L, LUC7L3, LUZP1, LXN, LYPLA1, LYVE1, LYZL6, LZIC, LZTFL1, LZTS2, M6PR, MACC1, MAD2L1BP,
MADCAM1, MADD, MAFF, MAGED1, MAGI3, MAGT1, MAK16, MALT1, MAML2, MAML3, MAN1A1, MAN1A2, MANBAL, MANEA, MAOA, MAP1B, MAP1LC3B, MAP2, MAP2K4, MAP3K1, MAP3K2, MAP3K20, MAP3K3, MAP3K7, MAP3K8,
MAP3K9, MAP4K3, MAP4K4, MAP7D1, MAP7D2, MAPK10, MAPK14, MAPK1IP1L, MAPK6, MAPK8, MAPKAPK2, MAPKAPK3, MAPKAPK5, MAPKBP1, MARCHF5, MARCHF6, MARCKS, MARF1, MARK4, MARVELD3, MAST4, MASTL, MATN2, MATN4, MAU2,
MAVS, MAZ, MBD2, MBD5, MBIP, MBNL3, MBP, MBTD1, MBTPS1, MBTPS2, MCAT, MCCC2, MCFD2, MCL1, MCM3AP, MCM4, MCMBP, MCOLN2, MCU, MDM2, MDM4, MDN1, ME1, MECP2, MED1
